Compound: ellagic acid
Species: Homo sapiens
Database: DSigDB
Evidence: Therapeutic Target Database

Inhibitor (12):
SYK, GSK3B, CA12, SQLE, CA1, CA14, CA6, CA2, CA9, SMAD3, CSNK2A1, CA4
